developmental and epileptic encephalopathy 98
Homo sapiens, Alliance of Genome Resources disease annotations

A developmental and epileptic encephalopathy characterized by onset of seizures in the first decade associated with variable global developmental delay that has material basis in heterozygous mutation in the ATP1A2 gene on chromosome 1q23.

Identifier: DOID:0070384
Synonyms: DEE98; early infantile epileptic encephalopathy 98
Parent terms: is a autosomal dominant disease; is a developmental and epileptic encephalopathy
Evidence codes: IAGP association of genotype and phenotype

Associated genes (1):
- ATP1A2 (ATPase Na+/K+ transporting subunit alpha 2): implicated, IAGP
